microRNA set: hsa-miR-10b-3p
Species: Homo sapiens
Database: miEAA, NPInter mature

microRNAs (2):
hsa-miR-106a-3p, hsa-miR-10a-3p
